Set: cation transport (GO:0006812)
Species: Caenorhabditis elegans
Database: WormEnrichr library GO Biological Process GeneRIF Predicted zscore
Set type: genes predicted for the term from their co-expression with genes already linked to it

Genes (200):
aat-5, abts-3, acy-1, acy-3, aex-3, aexr-3, ampd-1, arrd-17, avr-14, avr-15, bam-2, bar-1, C26D10.6, C34F6.10, cab-1, cal-4, camt-1, catp-7, ccb-1, cccp-1, cdk-14, cdka-1, ceh-18, cest-26, cha-1,
ckr-2, clh-2, clip-1, cpna-5, dgk-5, DH11.5, dlk-1, dmsr-1, dmsr-8, dop-2, dop-5, dyc-1, egl-19, egl-8, exp-2, F07H5.4, F10E7.9, F20D6.8, F21D12.3, F28E10.1, F32B5.7, F49E2.2, F54E4.3, F54G2.1, flp-18,
frm-3, fut-1, gar-2, gar-3, gbb-1, gbb-2, glb-24, glt-4, gnrr-4, gpa-7, gpcp-1, H01G02.3, H10E21.5, hlh-30, ida-1, ilcr-1, inx-1, ipla-7, jnk-1, jph-1, K03A11.5, K05F1.6, kcc-2, kcnl-1, kin-1,
kin-2, kin-29, klp-4, klu-1, klu-2, kvs-5, lec-3, lev-10, lgc-39, lgc-50, lim-9, lin-18, lin-2, M117.1, madd-4, marc-5, mca-2, mct-4, mec-1, mef-2, mfsd-6, mgl-2, mpz-1, nac-3, ncr-1,
ncs-2, ncx-2, ncx-4, nep-11, nep-21, nep-26, nfki-1, nhr-1, nhr-14, nhr-40, nkb-3, nlp-13, nlp-14, nlp-8, npr-2, npr-28, nrfl-1, nrsn-1, nrx-1, nssp-70, pde-1, pde-4, pde-6, pdf-1, pdfr-1,
pef-1, pept-3, pes-7, pghm-1, pitp-1, plc-1, ptl-1, qui-1, R13H4.5, rab-3, ras-1, rbf-1, rfip-1, rgs-6, rpy-1, rskn-2, saeg-1, scd-2, seb-3, sem-4, sesn-1, shk-1, shl-1, sipa-1, slo-2,
snf-11, snf-3, snt-1, snt-4, snt-5, soc-2, sol-1, spv-1, sup-1, T10B10.4, T12A7.2, T13H5.1, T28D6.4, T28D6.5, tag-180, tax-6, tmc-1, tom-1, tpa-1, tps-1, trk-1, trp-1, twk-17, tyra-3, unc-1,
unc-10, unc-103, unc-104, unc-13, unc-14, unc-18, unc-2, unc-36, unc-41, unc-43, unc-49, unc-64, unc-7, unc-79, unc-80, unc-82, unc-9, unc-96, W05H12.1, xbx-5, Y43E12A.2, ZC190.4, ZC581.9, ZK265.7, zyx-1
